Organism: Mus musculus
Source: MSigDB 2026.2.Mm, Mammalian Phenotype Ontology

Members (54):
- Sfrp2 (secreted frizzled-related protein 2)
- Pkdcc (protein kinase domain containing, cytoplasmic)
- Ccn2 (cellular communication network factor 2)
- Tbx15 (T-box 15)
- Thra (thyroid hormone receptor alpha)
- Fgfr3 (fibroblast growth factor receptor 3)
- Clec11a (C-type lectin domain family 11, member a)
- Hells (helicase, lymphoid specific)
- Flnb (filamin, beta)
- Gja1 (gap junction protein, alpha 1)
- Lasp1 (LIM and SH3 protein 1)
- Ccn3 (cellular communication network factor 3)
- Col2a1 (collagen, type II, alpha 1)
- Ror2 (receptor tyrosine kinase-like orphan receptor 2)
- Kdm6b (KDM1 lysine (K)-specific demethylase 6B)
- Gdf5 (growth differentiation factor 5)
- Pkd1 (polycystin 1, transient receptor potential channel interacting)
- Zeb1 (zinc finger E-box binding homeobox 1)
- Amer1 (APC membrane recruitment 1)
- Fosl2 (fos-like antigen 2)
- Twsg1 (twisted gastrulation BMP signaling modulator 1)
- Pds5a (PDS5 cohesin associated factor A)
- Inpp5e (inositol polyphosphate-5-phosphatase E)
- Src (src proto-oncogene, non-receptor tyrosine kinase)
- Slc26a2 (solute carrier family 26 (sulfate transporter), member 2)
- Tshr (thyroid stimulating hormone receptor)
- Fgf18 (fibroblast growth factor 18)
- Tnni2 (troponin I, skeletal, fast 2)
- Cant1 (calcium activated nucleotidase 1)
- Asap1 (ArfGAP with SH3 domain, ankyrin repeat and PH domain1)
- Prickle1 (prickle planar cell polarity protein 1)
- Tmem119 (transmembrane protein 119)
- Trps1 (transcriptional repressor GATA binding 1)
- Runx2 (runt related transcription factor 2)
- Csgalnact1 (chondroitin sulfate N-acetylgalactosaminyltransferase 1)
- Nipbl (NIPBL cohesin loading factor)
- Prkar1a (protein kinase, cAMP dependent regulatory, type I, alpha)
- Mmp14 (matrix metallopeptidase 14 (membrane-inserted))
- Nfix (nuclear factor I/X)
- Pax8 (paired box 8)
- Hoxd13 (homeobox D13)
- Mecom (MDS1 and EVI1 complex locus)
- Tcof1 (treacle ribosome biogenesis factor 1)
- Sp3 (trans-acting transcription factor 3)
- Npr3 (natriuretic peptide receptor 3)
- Igf1 (insulin-like growth factor 1)
- Foxc1 (forkhead box C1)
- Ihh (Indian hedgehog)
- Intu (inturned planar cell polarity protein)
- Ghr (growth hormone receptor)
- Cbs (cystathionine beta-synthase)
- Cdkn1c (cyclin dependent kinase inhibitor 1C)
- Suco (SUN domain containing ossification factor)
- Csf1r (colony stimulating factor 1 receptor)

Gene list: MP_DELAYED_ENDOCHONDRAL_BONE_OSSIFICATION
late onset of bone formation in bones that form from cartilage
Exact source: MP:0003419
